# negative regulation of iron export across plasma membrane (GO:1904039)

Organism: Mus musculus
Source: miEAA, GO Annotations indirect mature

microRNAs (1):
mmu-miR-122-5p
